Organism: Homo sapiens
Source: Probes & Drugs

Targets (16):
- CA5B (carbonic anhydrase 5B): biochemical pActivity 5.47
- CA13 (carbonic anhydrase 13): biochemical pActivity 5.37
- CA5A (carbonic anhydrase 5A): biochemical pActivity 5.29
- CA14 (carbonic anhydrase 14): biochemical pActivity 5.38
- CA1 (carbonic anhydrase 1): biochemical pActivity 4.21
- CA7 (carbonic anhydrase 7): biochemical pActivity 5.33
- CYP3A4 (cytochrome P450 family 3 subfamily A member 4): biochemical pActivity 5.7
- KDM4E (lysine demethylase 4E): biochemical pActivity 4.6
- HPGD (15-hydroxyprostaglandin dehydrogenase): biochemical pActivity 4.5
- CA9 (carbonic anhydrase 9): biochemical pActivity 5.19
- CA3 (carbonic anhydrase 3): biochemical pActivity 5.33
- TDP1 (tyrosyl-DNA phosphodiesterase 1): biochemical pActivity 4.4
- CA4 (carbonic anhydrase 4): biochemical pActivity 5.26
- CA12 (carbonic anhydrase 12): biochemical pActivity 5.02
- CA6 (carbonic anhydrase 6): biochemical pActivity 5.65
- ALDH1A1 (aldehyde dehydrogenase 1 family member A1): biochemical pActivity 4.4

Compound: COUMAPHOS
